Set: GSK461364
Species: Homo sapiens
Database: KEA3, KinomeScan library
Content: kinases bound by a drug in KINOMEscan assays

Kinases bound (110):
NEK2 RPS6KA3 HIPK4 PIM1 HIPK1 RIOK3 IRAK4 NEK1 DAPK2 PIK3CA KIT MAP4K2 KPCD3 HIPK2 PLK2 PIK3CB CASK GRK7 SGK3 ERN1 ROCK2 CAMK2B MKNK2 PIP4K2B ROCK1
NUAK2 MP2K5 DCLK1 ULK2 RPS6KA4 RPS6KA1 PAK4 NIM1K SLK ANKK1 RPS6KA2 DAPK3 PKNB MERTK MAST1 CSNK2A2 KPCD KPCD2 STK39 PLK3 JAK3 CDK13 PIK3CD PKN2 TAOK1
PIM3 TIE1 LATS2 BMPR1B IRAK3 BRSK1 KPCD1 FGFR1 CDK7 PGFRB MAP3K15 GRK1 PAK2 PLK1 AXL TSSK1B MAP3K19 CLK1 MAP3K1 LRRK2 RPS6KA5 SRPK1 FLT3 AAK1 KPCI
MAP3K7 CSNK2A1 GRK4 PIK3CG NUAK1 PIP5K1A RPS6KA6 CDKL5 MELK ULK1 BMP2K HIPK3 SRPK3 PIP5K1C KCC2D MINK1 NEK5 NEK9 PKN1 EIF2AK4 KPCE DSTYK RIOK1 DAPK1 STK10
CAMK2A TAOK3 MAP3K9 CAMK2G PIK3C2B PHKG2 KPCT PIK3C2G PRP4K IRAK1
